RSRP1 (Homo sapiens): relations recorded in curated interaction databases

RSRP1 interacts with APEX1 (BioGRID) [PMID 28986522]; APP (BioGRID) [PMID 21832049]; BMP2K (IntAct) [PMID 35452674]; C1QBP (IntAct/BioGRID) [PMID 26186194, 26496610, 28514442, 33961781]; CCNL1 (IntAct/BioGRID) [PMID 32296183]; CLK2 (IntAct/BioGRID) [PMID 25416956, 28514442, 31515488, 32296183, 33961781]; CLK3 (IntAct/BioGRID/HPRD) [PMID 16189514, 25416956, 31515488, 32296183]; CPSF6 (BioGRID) [PMID 26186194]; DMWD (IntAct/BioGRID) [PMID 26496610]; DYNC1I2 (IntAct/BioGRID) [PMID 26496610]; ITGA2 (IntAct/BioGRID) [PMID 26496610]; LBR (BioGRID) [PMID 33961781]; MRS2 (BioGRID) [PMID 26186194, 33961781]; PACS2 (IntAct/BioGRID) [PMID 26496610]; POLR1F (IntAct/BioGRID) [PMID 26496610]; PRMT5 (IntAct/BioGRID) [PMID 23455924]; PSME3 (IntAct/BioGRID) [PMID 26186194, 26496610, 33961781]; PSME3IP1 (IntAct/BioGRID) [PMID 26186194, 28514442, 33961781]; RBM23 (IntAct/BioGRID) [PMID 28514442]; SAMD9 (IntAct/BioGRID) [PMID 26496610]; SHMT2 (BioGRID) [PMID 22658674]; SRPK1 (IntAct/BioGRID) [PMID 23602568]; SRPK2 (IntAct/BioGRID) [PMID 23602568]; TNIP2 (BioGRID) [PMID 27609421]; TNPO3 (IntAct/BioGRID) [PMID 26186194, 28514442, 33961781].
RSRP1 interacts with USP1 (IntAct/BioGRID) [PMID 26496610]; ZNF579 (BioGRID) [PMID 26186194].